Daaaa
Caenorhabditis elegans, WormBase anatomy annotations

Embryonic cell of pedigree Daaaa.

Identifier: WBbt:0006146
Parent terms: is a body wall muscle cell from D lineage; is a embryonic cell; is a VLL muscle

Genes expressed here (4):
- hlh-1 (Myoblast determination protein 1 homolog): WBPaper00002044
- pes-1 (Forkhead box protein pes-1): WBPaper00001926
- fkh-2 (Forkhead box protein fkh-2): WBPaper00004461
- pha-1 (F-box domain-containing protein;FTH domain-containing protein): WBPaper00002047
